# Regulation of Actin Filament-Based Process (GO:0032970)

Organism: Homo sapiens
Source: Enrichr library GO Biological Process 2026
Set type: genes annotated to a Gene Ontology biological process
Resource: http://www.geneontology.org/

Genes (98):
HRG, EPHA3, PAK3, ARHGEF15, BAIAP2, ARHGAP18, RHOBTB2, RALA, SIGLEC15, PEAK3, ROCK1, CIT, ARAP2, ARHGEF16, PAK1, TRPM2, LOC107987545, GPM6B, TAOK2, FZD10, PDGFRA, DVL3, FSCN1, RHOQ, CORO1A,
EZR, PDGFA, TAOK1, DVL2, MTOR, CORO2B, RHOA, ARHGEF26, RHOG, PRKCE, ARHGEF5, ARHGEF19, CSF1R, CRK, CLASP2, ARAP1, BST2, RAC3, NEDD9, ESAM, RND3, ABRACL, ARHGAP17, HIP1R, DAAM2,
GRHL3, BCAS3, NGEF, PTK2B, EFNA5, RAC2, TWF2, ARHGAP35, RHOBTB1, BST1, ARAP3, IQGAP2, NAA20, RND1, SMIM22, HRAS, DMTN, DAPK3, MLST8, ARHGAP44, OR2A4, HCK, ABL2, ABL1, CDC42,
SLC4A2, ROCK2, ODAM, CELSR1, PDGFRB, RICTOR, BAIAP2L1, IQGAP1, RHOF, CAPN10, RAC1, RAPGEF3, RND2, TESK1, FAM107A, SH3BP1, F11R, CNN2, PRKCD, LRP1, CDK10, RHOC, CCDC88A
